cyclin-dependent protein serine/threonine kinase regulator activity (GO:0016538)
Homo sapiens, miEAA, GO Annotations indirect mature

microRNAs (759):
hsa-let-7a-2-3p, hsa-let-7a-3p, hsa-let-7a-5p, hsa-let-7b-5p, hsa-let-7c-5p, hsa-let-7d-5p, hsa-let-7e-5p, hsa-let-7f-5p, hsa-let-7g-3p, hsa-let-7g-5p, hsa-let-7i-5p, hsa-miR-1-3p, hsa-miR-1-5p, hsa-miR-100-5p, hsa-miR-101-3p, hsa-miR-103a-3p, hsa-miR-106a-3p, hsa-miR-106a-5p, hsa-miR-106b-5p, hsa-miR-107, hsa-miR-10a-5p, hsa-miR-10b-3p, hsa-miR-10b-5p, hsa-miR-1193, hsa-miR-1199-3p,
hsa-miR-1199-5p, hsa-miR-1200, hsa-miR-1205, hsa-miR-122-5p, hsa-miR-1225-3p, hsa-miR-1228-3p, hsa-miR-122b-3p, hsa-miR-122b-5p, hsa-miR-1233-3p, hsa-miR-1234-3p, hsa-miR-1236-5p, hsa-miR-1237-3p, hsa-miR-124-3p, hsa-miR-1243, hsa-miR-1248, hsa-miR-1249-5p, hsa-miR-1252-5p, hsa-miR-1253, hsa-miR-1255a, hsa-miR-1255b-5p, hsa-miR-1257, hsa-miR-125a-3p, hsa-miR-125b-5p, hsa-miR-126-3p, hsa-miR-1262,
hsa-miR-1263, hsa-miR-1267, hsa-miR-1271-5p, hsa-miR-1273h-3p, hsa-miR-1273h-5p, hsa-miR-1275, hsa-miR-1276, hsa-miR-1277-5p, hsa-miR-1278, hsa-miR-1286, hsa-miR-129-5p, hsa-miR-1292-3p, hsa-miR-1293, hsa-miR-1296-3p, hsa-miR-1297, hsa-miR-1298-3p, hsa-miR-1299, hsa-miR-1301-3p, hsa-miR-1306-3p, hsa-miR-1307-3p, hsa-miR-130a-3p, hsa-miR-130b-3p, hsa-miR-132-3p, hsa-miR-1321, hsa-miR-133a-3p,
hsa-miR-133b, hsa-miR-134-5p, hsa-miR-138-1-3p, hsa-miR-138-5p, hsa-miR-142-3p, hsa-miR-142-5p, hsa-miR-144-5p, hsa-miR-145-3p, hsa-miR-145-5p, hsa-miR-1468-3p, hsa-miR-146a-5p, hsa-miR-1471, hsa-miR-147a, hsa-miR-148a-3p, hsa-miR-148b-3p, hsa-miR-150-5p, hsa-miR-151a-3p, hsa-miR-152-3p, hsa-miR-154-5p, hsa-miR-155-5p, hsa-miR-1587, hsa-miR-15a-5p, hsa-miR-15b-3p, hsa-miR-15b-5p, hsa-miR-16-1-3p,
hsa-miR-16-5p, hsa-miR-17-3p, hsa-miR-17-5p, hsa-miR-181a-5p, hsa-miR-181b-5p, hsa-miR-181c-5p, hsa-miR-181d-5p, hsa-miR-182-5p, hsa-miR-1825, hsa-miR-183-5p, hsa-miR-185-5p, hsa-miR-186-3p, hsa-miR-18a-5p, hsa-miR-18b-5p, hsa-miR-1909-3p, hsa-miR-191-5p, hsa-miR-1910-3p, hsa-miR-1913, hsa-miR-1915-5p, hsa-miR-192-3p, hsa-miR-192-5p, hsa-miR-193a-3p, hsa-miR-193b-3p, hsa-miR-195-5p, hsa-miR-196a-5p,
hsa-miR-197-3p, hsa-miR-198, hsa-miR-199a-3p, hsa-miR-199a-5p, hsa-miR-199b-5p, hsa-miR-19a-3p, hsa-miR-19b-1-5p, hsa-miR-19b-3p, hsa-miR-200a-3p, hsa-miR-200b-3p, hsa-miR-200c-3p, hsa-miR-202-3p, hsa-miR-203a-5p, hsa-miR-204-3p, hsa-miR-205-5p, hsa-miR-206, hsa-miR-20a-5p, hsa-miR-20b-3p, hsa-miR-20b-5p, hsa-miR-21-3p, hsa-miR-21-5p, hsa-miR-211-5p, hsa-miR-2114-3p, hsa-miR-2115-3p, hsa-miR-212-3p,
hsa-miR-214-5p, hsa-miR-215-5p, hsa-miR-216a-5p, hsa-miR-216b-3p, hsa-miR-216b-5p, hsa-miR-218-5p, hsa-miR-219a-1-3p, hsa-miR-219a-2-3p, hsa-miR-219b-3p, hsa-miR-22-3p, hsa-miR-222-5p, hsa-miR-223-5p, hsa-miR-224-5p, hsa-miR-2355-5p, hsa-miR-2392, hsa-miR-23b-3p, hsa-miR-24-3p, hsa-miR-2467-3p, hsa-miR-25-3p, hsa-miR-25-5p, hsa-miR-2682-3p, hsa-miR-26a-1-3p, hsa-miR-26a-5p, hsa-miR-26b-5p, hsa-miR-27a-3p,
hsa-miR-27b-3p, hsa-miR-28-5p, hsa-miR-2861, hsa-miR-298, hsa-miR-29a-3p, hsa-miR-29b-3p, hsa-miR-29c-3p, hsa-miR-301a-3p, hsa-miR-301b-3p, hsa-miR-302a-3p, hsa-miR-302b-3p, hsa-miR-302c-3p, hsa-miR-302c-5p, hsa-miR-302d-3p, hsa-miR-302e, hsa-miR-3074-5p, hsa-miR-30a-5p, hsa-miR-30b-3p, hsa-miR-30b-5p, hsa-miR-30c-1-3p, hsa-miR-30c-2-3p, hsa-miR-30c-5p, hsa-miR-30d-5p, hsa-miR-30e-5p, hsa-miR-3118,
hsa-miR-3120-3p, hsa-miR-3122, hsa-miR-3125, hsa-miR-3126-5p, hsa-miR-3134, hsa-miR-3135a, hsa-miR-3135b, hsa-miR-3137, hsa-miR-3139, hsa-miR-3143, hsa-miR-3145-5p, hsa-miR-3147, hsa-miR-3148, hsa-miR-3153, hsa-miR-3155a, hsa-miR-3155b, hsa-miR-3157-5p, hsa-miR-3160-3p, hsa-miR-3163, hsa-miR-3164, hsa-miR-3170, hsa-miR-3173-3p, hsa-miR-3174, hsa-miR-3179, hsa-miR-3189-5p,
hsa-miR-3191-5p, hsa-miR-3192-5p, hsa-miR-3194-3p, hsa-miR-32-5p, hsa-miR-3200-5p, hsa-miR-3202, hsa-miR-320a-3p, hsa-miR-323a-5p, hsa-miR-323b-3p, hsa-miR-324-3p, hsa-miR-324-5p, hsa-miR-326, hsa-miR-330-5p, hsa-miR-335-5p, hsa-miR-338-3p, hsa-miR-339-5p, hsa-miR-33a-3p, hsa-miR-340-3p, hsa-miR-340-5p, hsa-miR-342-3p, hsa-miR-342-5p, hsa-miR-34a-3p, hsa-miR-34a-5p, hsa-miR-34b-3p, hsa-miR-34b-5p,
hsa-miR-34c-5p, hsa-miR-3609, hsa-miR-3611, hsa-miR-3612, hsa-miR-3613-3p, hsa-miR-3616-3p, hsa-miR-3620-5p, hsa-miR-3622b-5p, hsa-miR-363-3p, hsa-miR-3648, hsa-miR-3652, hsa-miR-365a-3p, hsa-miR-3663-5p, hsa-miR-3666, hsa-miR-367-3p, hsa-miR-367-5p, hsa-miR-3672, hsa-miR-3678-3p, hsa-miR-3681-5p, hsa-miR-3682-5p, hsa-miR-3689a-3p, hsa-miR-3689b-3p, hsa-miR-3689c, hsa-miR-369-3p, hsa-miR-3691-5p,
hsa-miR-3713, hsa-miR-3714, hsa-miR-372-3p, hsa-miR-373-3p, hsa-miR-374a-5p, hsa-miR-374b-5p, hsa-miR-377-5p, hsa-miR-378a-3p, hsa-miR-378a-5p, hsa-miR-380-5p, hsa-miR-382-5p, hsa-miR-383-3p, hsa-miR-383-5p, hsa-miR-3907, hsa-miR-3910, hsa-miR-3913-5p, hsa-miR-3916, hsa-miR-3919, hsa-miR-3922-5p, hsa-miR-3934-5p, hsa-miR-3940-5p, hsa-miR-3941, hsa-miR-3973, hsa-miR-3976, hsa-miR-410-3p,
hsa-miR-423-5p, hsa-miR-424-5p, hsa-miR-425-5p, hsa-miR-4252, hsa-miR-4257, hsa-miR-4261, hsa-miR-4262, hsa-miR-4270, hsa-miR-4275, hsa-miR-4284, hsa-miR-4293, hsa-miR-4295, hsa-miR-4303, hsa-miR-4306, hsa-miR-431-5p, hsa-miR-4311, hsa-miR-4313, hsa-miR-432-3p, hsa-miR-4325, hsa-miR-4421, hsa-miR-4422, hsa-miR-4423-5p, hsa-miR-4425, hsa-miR-4428, hsa-miR-4430,
hsa-miR-4434, hsa-miR-4436a, hsa-miR-4436b-3p, hsa-miR-4441, hsa-miR-4446-5p, hsa-miR-4447, hsa-miR-4458, hsa-miR-4464, hsa-miR-4465, hsa-miR-4472, hsa-miR-4477a, hsa-miR-448, hsa-miR-4483, hsa-miR-4487, hsa-miR-4492, hsa-miR-4497, hsa-miR-4498, hsa-miR-449a, hsa-miR-449b-5p, hsa-miR-4500, hsa-miR-4503, hsa-miR-450a-1-3p, hsa-miR-4510, hsa-miR-4514, hsa-miR-4516,
hsa-miR-4517, hsa-miR-4521, hsa-miR-4524a-3p, hsa-miR-4524a-5p, hsa-miR-4524b-5p, hsa-miR-4525, hsa-miR-4533, hsa-miR-4537, hsa-miR-454-3p, hsa-miR-455-3p, hsa-miR-455-5p, hsa-miR-4632-5p, hsa-miR-4633-3p, hsa-miR-4637, hsa-miR-4638-5p, hsa-miR-4643, hsa-miR-4644, hsa-miR-4646-5p, hsa-miR-4649-5p, hsa-miR-4651, hsa-miR-4656, hsa-miR-4659a-5p, hsa-miR-4659b-5p, hsa-miR-466, hsa-miR-4661-3p,
hsa-miR-4664-5p, hsa-miR-4665-5p, hsa-miR-4666a-3p, hsa-miR-4666a-5p, hsa-miR-4667-5p, hsa-miR-4668-3p, hsa-miR-4668-5p, hsa-miR-4669, hsa-miR-4672, hsa-miR-4675, hsa-miR-4676-5p, hsa-miR-4691-3p, hsa-miR-4691-5p, hsa-miR-4692, hsa-miR-4693-3p, hsa-miR-4694-3p, hsa-miR-4695-3p, hsa-miR-4696, hsa-miR-4700-5p, hsa-miR-4701-3p, hsa-miR-4708-5p, hsa-miR-4709-3p, hsa-miR-4709-5p, hsa-miR-4715-5p, hsa-miR-4716-3p,
hsa-miR-4719, hsa-miR-4720-3p, hsa-miR-4722-5p, hsa-miR-4723-5p, hsa-miR-4725-5p, hsa-miR-4731-5p, hsa-miR-4733-5p, hsa-miR-4735-3p, hsa-miR-4739, hsa-miR-4741, hsa-miR-4746-3p, hsa-miR-4747-5p, hsa-miR-4748, hsa-miR-4756-3p, hsa-miR-4756-5p, hsa-miR-4758-3p, hsa-miR-4761-3p, hsa-miR-4769-3p, hsa-miR-4777-5p, hsa-miR-4779, hsa-miR-4781-3p, hsa-miR-4782-5p, hsa-miR-4789-3p, hsa-miR-4793-3p, hsa-miR-4795-5p,
hsa-miR-4796-3p, hsa-miR-4797-5p, hsa-miR-4802-5p, hsa-miR-4803, hsa-miR-4804-3p, hsa-miR-483-3p, hsa-miR-484, hsa-miR-486-5p, hsa-miR-490-3p, hsa-miR-491-3p, hsa-miR-494-3p, hsa-miR-497-5p, hsa-miR-5000-3p, hsa-miR-5000-5p, hsa-miR-5001-5p, hsa-miR-5009-3p, hsa-miR-5010-3p, hsa-miR-5010-5p, hsa-miR-503-5p, hsa-miR-504-3p, hsa-miR-505-3p, hsa-miR-506-3p, hsa-miR-508-5p, hsa-miR-5087, hsa-miR-512-5p,
hsa-miR-513a-5p, hsa-miR-513b-3p, hsa-miR-516b-5p, hsa-miR-518c-5p, hsa-miR-518d-5p, hsa-miR-518e-5p, hsa-miR-518f-5p, hsa-miR-5191, hsa-miR-5192, hsa-miR-5196-5p, hsa-miR-5197-3p, hsa-miR-5197-5p, hsa-miR-519a-3p, hsa-miR-519a-5p, hsa-miR-519b-3p, hsa-miR-519b-5p, hsa-miR-519c-3p, hsa-miR-519c-5p, hsa-miR-519d-3p, hsa-miR-519d-5p, hsa-miR-520a-3p, hsa-miR-520b-3p, hsa-miR-520c-3p, hsa-miR-520c-5p, hsa-miR-520d-3p,
hsa-miR-520d-5p, hsa-miR-520e-3p, hsa-miR-522-5p, hsa-miR-523-5p, hsa-miR-524-5p, hsa-miR-526a-5p, hsa-miR-526b-3p, hsa-miR-539-5p, hsa-miR-541-3p, hsa-miR-541-5p, hsa-miR-545-3p, hsa-miR-545-5p, hsa-miR-548a-5p, hsa-miR-548aa, hsa-miR-548ab, hsa-miR-548ac, hsa-miR-548ad-5p, hsa-miR-548ae-5p, hsa-miR-548ah-5p, hsa-miR-548aj-5p, hsa-miR-548ak, hsa-miR-548am-5p, hsa-miR-548an, hsa-miR-548ap-3p, hsa-miR-548ap-5p,
hsa-miR-548aq-5p, hsa-miR-548ar-5p, hsa-miR-548as-5p, hsa-miR-548au-3p, hsa-miR-548au-5p, hsa-miR-548av-5p, hsa-miR-548aw, hsa-miR-548ay-5p, hsa-miR-548az-5p, hsa-miR-548b-3p, hsa-miR-548b-5p, hsa-miR-548bb-3p, hsa-miR-548bb-5p, hsa-miR-548c-3p, hsa-miR-548c-5p, hsa-miR-548d-3p, hsa-miR-548d-5p, hsa-miR-548e-5p, hsa-miR-548f-5p, hsa-miR-548g-5p, hsa-miR-548h-3p, hsa-miR-548h-5p, hsa-miR-548i, hsa-miR-548j-5p, hsa-miR-548k,
hsa-miR-548n, hsa-miR-548o-5p, hsa-miR-548t-3p, hsa-miR-548t-5p, hsa-miR-548w, hsa-miR-548x-5p, hsa-miR-548y, hsa-miR-548z, hsa-miR-556-3p, hsa-miR-556-5p, hsa-miR-5572, hsa-miR-558, hsa-miR-5582-3p, hsa-miR-5583-3p, hsa-miR-5586-3p, hsa-miR-5587-5p, hsa-miR-5589-3p, hsa-miR-5589-5p, hsa-miR-559, hsa-miR-5590-3p, hsa-miR-563, hsa-miR-5683, hsa-miR-5691, hsa-miR-5692a, hsa-miR-5692b,
hsa-miR-5692c, hsa-miR-5694, hsa-miR-5697, hsa-miR-5698, hsa-miR-5699-3p, hsa-miR-5699-5p, hsa-miR-5700, hsa-miR-5703, hsa-miR-5706, hsa-miR-571, hsa-miR-574-5p, hsa-miR-575, hsa-miR-576-3p, hsa-miR-577, hsa-miR-582-5p, hsa-miR-590-3p, hsa-miR-593-3p, hsa-miR-593-5p, hsa-miR-600, hsa-miR-603, hsa-miR-6069, hsa-miR-6077, hsa-miR-608, hsa-miR-6086, hsa-miR-6089,
hsa-miR-610, hsa-miR-6127, hsa-miR-6129, hsa-miR-613, hsa-miR-6130, hsa-miR-6132, hsa-miR-6133, hsa-miR-6134, hsa-miR-615-3p, hsa-miR-616-3p, hsa-miR-625-5p, hsa-miR-637, hsa-miR-640, hsa-miR-646, hsa-miR-648, hsa-miR-6499-3p, hsa-miR-650, hsa-miR-6500-3p, hsa-miR-6500-5p, hsa-miR-6501-5p, hsa-miR-6504-3p, hsa-miR-6505-5p, hsa-miR-6508-5p, hsa-miR-651-3p, hsa-miR-6511a-5p,
hsa-miR-6512-3p, hsa-miR-6513-5p, hsa-miR-6516-5p, hsa-miR-653-3p, hsa-miR-654-5p, hsa-miR-655-5p, hsa-miR-656-3p, hsa-miR-658, hsa-miR-661, hsa-miR-663b, hsa-miR-664b-5p, hsa-miR-665, hsa-miR-668-3p, hsa-miR-6720-5p, hsa-miR-6722-3p, hsa-miR-6729-5p, hsa-miR-6730-3p, hsa-miR-6731-5p, hsa-miR-6733-5p, hsa-miR-6735-3p, hsa-miR-6735-5p, hsa-miR-6736-5p, hsa-miR-6737-5p, hsa-miR-6739-5p, hsa-miR-6741-3p,
hsa-miR-6742-3p, hsa-miR-6744-5p, hsa-miR-6747-5p, hsa-miR-6748-3p, hsa-miR-6751-3p, hsa-miR-6751-5p, hsa-miR-6752-3p, hsa-miR-6752-5p, hsa-miR-6754-5p, hsa-miR-676-5p, hsa-miR-6760-5p, hsa-miR-6762-3p, hsa-miR-6762-5p, hsa-miR-6764-3p, hsa-miR-6765-3p, hsa-miR-6768-5p, hsa-miR-6770-5p, hsa-miR-6772-3p, hsa-miR-6776-5p, hsa-miR-6779-5p, hsa-miR-6780a-5p, hsa-miR-6781-3p, hsa-miR-6788-5p, hsa-miR-6790-3p, hsa-miR-6792-3p,
hsa-miR-6792-5p, hsa-miR-6794-5p, hsa-miR-6797-5p, hsa-miR-6801-3p, hsa-miR-6802-3p, hsa-miR-6803-5p, hsa-miR-6805-3p, hsa-miR-6808-5p, hsa-miR-6810-3p, hsa-miR-6812-5p, hsa-miR-6817-5p, hsa-miR-6818-5p, hsa-miR-6819-5p, hsa-miR-6820-3p, hsa-miR-6821-3p, hsa-miR-6823-3p, hsa-miR-6824-3p, hsa-miR-6827-3p, hsa-miR-6828-5p, hsa-miR-6829-5p, hsa-miR-6835-3p, hsa-miR-6835-5p, hsa-miR-6836-5p, hsa-miR-6838-5p, hsa-miR-6842-5p,
hsa-miR-6843-3p, hsa-miR-6845-5p, hsa-miR-6847-5p, hsa-miR-6848-3p, hsa-miR-6849-3p, hsa-miR-6849-5p, hsa-miR-6853-5p, hsa-miR-6855-5p, hsa-miR-6859-5p, hsa-miR-6864-3p, hsa-miR-6867-5p, hsa-miR-6868-3p, hsa-miR-6870-5p, hsa-miR-6873-5p, hsa-miR-6874-5p, hsa-miR-6875-5p, hsa-miR-6878-3p, hsa-miR-6878-5p, hsa-miR-6879-5p, hsa-miR-6884-3p, hsa-miR-6885-3p, hsa-miR-6891-5p, hsa-miR-6893-5p, hsa-miR-6894-5p, hsa-miR-7-5p,
hsa-miR-708-5p, hsa-miR-7106-5p, hsa-miR-7107-5p, hsa-miR-711, hsa-miR-7110-5p, hsa-miR-7111-5p, hsa-miR-7112-3p, hsa-miR-7152-5p, hsa-miR-7154-3p, hsa-miR-7155-5p, hsa-miR-744-3p, hsa-miR-744-5p, hsa-miR-758-5p, hsa-miR-762, hsa-miR-764, hsa-miR-765, hsa-miR-766-3p, hsa-miR-766-5p, hsa-miR-7703, hsa-miR-7706, hsa-miR-7843-5p, hsa-miR-7845-5p, hsa-miR-7849-3p, hsa-miR-7973, hsa-miR-7977,
hsa-miR-8054, hsa-miR-8063, hsa-miR-8064, hsa-miR-8066, hsa-miR-8067, hsa-miR-8068, hsa-miR-8069, hsa-miR-8073, hsa-miR-8080, hsa-miR-8083, hsa-miR-8085, hsa-miR-8089, hsa-miR-873-5p, hsa-miR-875-3p, hsa-miR-876-3p, hsa-miR-877-3p, hsa-miR-877-5p, hsa-miR-885-3p, hsa-miR-887-5p, hsa-miR-890, hsa-miR-891b, hsa-miR-892b, hsa-miR-9-5p, hsa-miR-922, hsa-miR-92a-3p,
hsa-miR-92b-3p, hsa-miR-93-3p, hsa-miR-93-5p, hsa-miR-940, hsa-miR-944, hsa-miR-95-3p, hsa-miR-9500, hsa-miR-96-5p, hsa-miR-98-5p
